Alzheimer's disease 6
Homo sapiens, Rat Genome Database disease ontology annotations

An Alzheimer's disease that is characterized by an associated with variation in the region 10q24.

Identifier: DOID:0110038
Synonyms: AD6; Alzheimer Disease 6
Parent terms: is a Alzheimer's disease
Evidence codes: IAGP association of genotype and phenotype

Genes annotated directly (1):
- SORCS1 (sortilin related VPS10 domain containing receptor 1): IAGP from ClinVar PMID:25741868
